# GAUUGAC

Organism: Rattus norvegicus
Source: miEAA, miRBase Seed family mature

microRNAs (1):
rno-miR-509-3p
